Organism: Saccharomyces cerevisiae S288C
Source: Saccharomyces Genome Database phenotype annotations

Genes whose perturbation gives this phenotype (4):
- BIM1 (microtubule-binding protein BIM1): reduction of function, systematic mutation set PMID:34663920
- CHO1 (CDP-diacylglycerol-serine O-phosphatidyltransferase): reduction of function, systematic mutation set PMID:34663920
- MDL1 (ATP-binding cassette permease MDL1): overexpression, classical genetics, increased sensitivity to clozapine based on a 6-fold reduction in growth rate relative to wt PMID:39065789
- YCR087C-A (uncharacterized protein): reduction of function, systematic mutation set PMID:34663920

Phenotype: resistance to chemicals: decreased (clozapine)
Parent terms: is a resistance to chemicals: decreased
